DG(15:0/0:0/18:4n3)
Homo sapiens, Harmonizome dataset HMDB Metabolites of Enzymes

Link: http://www.hmdb.ca/metabolites/HMDB56004
Set type: metabolite
Association: protein-metabolite associations by manual literature curation
Measurement: association by literature curation

Genes (108):
PNLIPRP2, PLEKHM1, DGKE, CDC42BPB, PLCH2, PGS1, CDC42BPA, PRKCA, PLCD3, RASGRP2, RAPGEF2, PCYT1A, PRKCG, LPL, RASGRP1, CDS1, CDC42BPG, PLCB3, PLCG2, RASGRP4, GMIP, PNPLA4, PLPP3, PNPLA2, GAL3ST1,
PLCH1, PLPP1, DGKQ, VAV2, PLCB4, DGKK, PLCB1, CEL, PNLIPRP3, KSR2, PLCG1, DGKI, UNC13C, PLCB2, DGAT2L6, UNC13B, MYO9B, DGAT1, ARAF, PRKD1, KSR1, PRKCB, CDS2, STAC3, CDIPT,
DGKG, MOGAT2, ROCK1, LIPC, MOGAT3, ARHGEF2, TRPC6, RAF1, PRKCD, DGKH, TNS2, PRKCE, PLCZ1, ARHGAP45, SGMS1, UNC13A, PLPP2, MOGAT1, CHPT1, DEF8, AWAT1, PITPNM1, PRKD2, ARHGAP29, LIPG,
DGKB, PNLIPRP1, SGMS2, PNPLA3, TRPC7, PLCE1, PRKCZ, PRKCI, PLCD1, LIPF, RASSF1, ARHGEF28, PRKCH, TRPC3, CIT, SLC27A1, PRKD3, DGKD, DAGLB, AKAP13, LIPE, ROCK2, AGK, AWAT2, PLCD4,
PRKCQ, DGAT2, VAV3, PNLIP, DAGLA, BRAF, DGKA, PLEKHM3
